Organism: Homo sapiens
Source: Probes & Drugs

Targets (4):
- HSP90AA1 (heat shock protein 90 alpha family class A member 1): biochemical pActivity 5.41
- KMT2A (lysine methyltransferase 2A): biochemical pActivity 4.6
- PF3D7_1443900: biochemical pActivity 5.53
- MEN1 (menin 1): biochemical pActivity 4.6

Compound: PD231546
